# metal metabolism disorder

Organism: Danio rerio
Source: Alliance of Genome Resources disease annotations
Evidence codes: IEA electronic annotation

An inherited metabolic disorder that involves metabolic disturbances in the processing or distribution of dietary minerals.

Associated genes (6):
- dtnbp1b (dystrobrevin binding protein 1b): implicated via orthology, IEA based on Dysb (Dme)
- bloc1s1 (biogenesis of lysosomal organelles complex 1 subunit 1): implicated via orthology, IEA based on Blos1 (Dme)
- atp7a (ATPase copper transporting alpha): implicated via orthology, IEA based on ATP7 (Dme), ATP7A (Hsa)
- dtnbp1a (dystrobrevin binding protein 1a): implicated via orthology, IEA based on Dysb (Dme)
- trpm6 (transient receptor potential cation channel, subfamily M, member 6): implicated via orthology, IEA based on TRPM6 (Hsa)
- atp7b (ATPase copper transporting beta): implicated via orthology, IEA based on ATP7 (Dme)

Further genes annotated to more specific terms (88):
slc40a1 clcn5b phex bmp2b alad alpi.1 osgep cacna1sa tfa mocs2 mhc1zba mhc1zea asic1b mhc1uba egf cyp27b1 alp3 mhc1zfa bglapl pth1b hjv slc34a1b gphna fth1b mhc1zca
fth1a anxa5b pstpip1a pthlhb fam111a.2 asic1a asic4a bmp2a tnfb asic4b alpi.2 gnas stx16 tfr2 mhc1uma kcnj2b asic2 cnnm2a hmgcrb hmox1a hamp anxa5a pthlha hmox1b pth1a
gna11b scn4aa hmgcra kcnj2a slc34a1a slc30a10 clcn5a alas2 gphnb b2m mocs1 zmp:0000001138 slc39a14 fam111a.1 slc39a4 tnfa rragd smpd1 fgf23 fbxw11b pstpip1b mhc1zja fgf2 cnnm2b cp
casr loxa mocs3 fbxw11a asic1c fam20cb fam20ca cacna1sb gna11a alpl scn4ab cldn19 mhc1zda

Identifier: DOID:896
Synonyms: inborn metal metabolism disorder; Metal Metabolism, Inborn Error; Metal Metabolism, Inborn Errors
Parent terms: is a inherited metabolic disorder
Child terms with annotated genes: acrodermatitis enteropathica (1); atransferrinemia (1); primary hypomagnesemia (7); hypermanganesemia with dystonia (2); autosomal dominant hypocalcemia (8); molybdenum cofactor deficiency (5); occipital horn syndrome (2); familial periodic paralysis (12); hypophosphatasia (4); Menkes disease (5); hemochromatosis (24); pseudohypoparathyroidism (4); Wilson disease (9); Hyperzincemia and Hypercalprotectinemia (2); Familial Hypophosphatemia (9)
